Organism: Homo sapiens
Source: miEAA, NPInter precursor

microRNAs (1):
- hsa-mir-122

microRNA set: NONHSAG046716
